Abnormality of the skeletal system
Homo sapiens, Enrichr library DisGeNET

Set type: genes associated with a disease
Resource: https://www.disgenet.org

Genes (87):
- ABCD1 (ATP binding cassette subfamily D member 1)
- ADA (adenosine deaminase)
- ADAMTS17 (ADAM metallopeptidase with thrombospondin type 1 motif 17)
- AMPD1 (adenosine monophosphate deaminase 1)
- ANKRD11 (ankyrin repeat domain 11)
- ASH1L (ASH1 like histone lysine methyltransferase)
- AZF1
- B3GALT6 (beta-1,3-galactosyltransferase 6)
- CACNA1G (calcium voltage-gated channel subunit alpha1 G)
- CALR (calreticulin)
- CCDC8 (coiled-coil domain containing 8 subunit of 3M complex)
- CDC6 (cell division cycle 6)
- CERS3 (ceramide synthase 3)
- CNMD (chondromodulin)
- COL1A2 (collagen type I alpha 2 chain)
- COL2A1 (collagen type II alpha 1 chain)
- CREBBP (CREB binding lysine acetyltransferase)
- DES (desmin)
- DLX6 (distal-less homeobox 6)
- EFEMP2 (EGF-like fibulin extracellular matrix protein 2)
- EPHA1 (EPH receptor A1)
- ETS2 (ETS proto-oncogene 2, transcription factor)
- EXT1 (exostosin glycosyltransferase 1)
- FBN1 (fibrillin 1)
- FGF23 (fibroblast growth factor 23)
- FGFR3 (fibroblast growth factor receptor 3)
- FIG4 (FIG4 phosphoinositide 5-phosphatase)
- FOXC1 (forkhead box C1)
- FOXC2 (forkhead box C2)
- FYB1 (FYN binding protein 1)
- GBA1 (glucosylceramidase beta 1)
- GDF3 (growth differentiation factor 3)
- GDF5 (growth differentiation factor 5)
- GJA1 (gap junction protein alpha 1)
- GLB1 (galactosidase beta 1)
- GLI2 (GLI family zinc finger 2)
- GNE (glucosamine (UDP-N-acetyl)-2-epimerase/N-acetylmannosamine kinase)
- GPC3 (glypican 3)
- GUSB (glucuronidase beta)
- HBB (hemoglobin subunit beta)
- HNRNPA2B1 (heterogeneous nuclear ribonucleoprotein A2/B1)
- IDUA (alpha-L-iduronidase)
- IGF2 (insulin like growth factor 2)
- IHH (Indian hedgehog signaling molecule)
- IL6 (interleukin 6)
- IL6ST (interleukin 6 cytokine family signal transducer)
- KCNJ8 (potassium inwardly rectifying channel subfamily J member 8)
- KIF3A (kinesin family member 3A)
- LMNA (lamin A/C)
- LMX1B (LIM homeobox transcription factor 1 beta)
- LRPPRC (leucine rich pentatricopeptide repeat containing)
- MTOR (mechanistic target of rapamycin kinase)
- NF1 (neurofibromin 1)
- NOG (noggin)
- NPPC (natriuretic peptide C)
- NR1D1 (nuclear receptor subfamily 1 group D member 1)
- PHEX (phosphate regulating endopeptidase X-linked)
- PIK3CA (phosphatidylinositol-4,5-bisphosphate 3-kinase catalytic subunit alpha)
- PSIP1 (PC4 and SRSF1 interacting protein 1)
- PTH (parathyroid hormone)
- PTHLH (parathyroid hormone like hormone)
- PTPN11 (protein tyrosine phosphatase non-receptor type 11)
- RASA1 (RAS p21 protein activator 1)
- REN (renin)
- RGS6 (regulator of G protein signaling 6)
- RIGI (RNA sensor RIG-I)
- RNF216 (ring finger protein 216)
- RPS6KA3 (ribosomal protein S6 kinase A3)
- RUNX2 (RUNX family transcription factor 2)
- SBDS (SBDS ribosome maturation factor)
- SH2B3 (SH2B adaptor protein 3)
- SHOX (SHOX homeobox)
- SLCO1B1 (solute carrier organic anion transporter family member 1B1)
- SLCO1B3 (solute carrier organic anion transporter family member 1B3)
- SMAD3 (SMAD family member 3)
- SOX9 (SRY-box transcription factor 9)
- SPATA41 (spermatogenesis associated 41)
- SPECC1L (sperm antigen with calponin homology and coiled-coil domains 1 like)
- STAT3 (signal transducer and activator of transcription 3)
- TBX1 (T-box transcription factor 1)
- TBX5 (T-box transcription factor 5)
- TGFB2 (transforming growth factor beta 2)
- THPO (thrombopoietin)
- THRA (thyroid hormone receptor alpha)
- TRPS1 (transcriptional repressor GATA binding 1)
- TTC7A (tetratricopeptide repeat domain 7A)
- WDR19 (WD repeat domain 19)
